macrophage derived foam cell differentiation
Homo sapiens, Harmonizome dataset GO Biological Process Annotations 2023

The process in which a monocyte acquires the specialized features of a foam cell. A foam cell is a type of cell containing lipids in small vacuoles and typically seen in atherosclerotic lesions, as well as other conditions. (Gene Ontology, GO_0010742)

Link: http://amigo.geneontology.org/amigo/term/GO_0010742
Set type: biological process
Association: gene-biological process associations from curated gene annotations
Measurement: association by literature curation

Genes (7):
- EP300 (EP300 lysine acetyltransferase)
- PPARG (peroxisome proliferator activated receptor gamma)
- SOAT1 (sterol O-acyltransferase 1)
- SOAT2 (sterol O-acyltransferase 2)
- STAT1 (signal transducer and activator of transcription 1)
- TGFB1 (transforming growth factor beta 1)
- WNT5A (Wnt family member 5A)
